Organism: Candida albicans SC5314
Source: Gene Ontology annotations
Aspect: molecular function
Evidence codes: IDA direct assay; IEA electronic annotation; IMP mutant phenotype

Genes annotated directly (2):
- ALK8 (Alk8p): enables, IMP PMID:11536334
- DIT2 (putative cytochrome): enables, IDA PMID:18663031

Genes annotated directly: enables, IEA (5):
YHB4 YHB1 CAALFM_C103870CA CAALFM_C202230CA YHB5

GO term: oxygen binding
Binding to oxygen (O2).
Identifier: GO:0019825
Parent terms: is a small molecule binding
